Set: PMC7889351-6664453.f1.docx-1-down-regulated Genes N 17 1 24
Species: Homo sapiens
Database: Enrichr library Rummagene signatures
Study: PMC7889351
Set type: gene sets mined from supplementary tables of open-access papers
Resource: https://rummagene.com/

Labelled down (15):
- IL1RN (interleukin 1 receptor antagonist)
- KRT14 (keratin 14)
- HOMER2 (homer scaffold protein 2)
- CDH1 (cadherin 1)
- FABP4 (fatty acid binding protein 4)
- LTBP2 (latent transforming growth factor beta binding protein 2)
- BLNK (B cell linker)
- EDN1 (endothelin 1)
- ID1 (inhibitor of DNA binding 1)
- HMMR (hyaluronan mediated motility receptor)
- ID2 (inhibitor of DNA binding 2)
- ID3 (inhibitor of DNA binding 3)
- KLF10 (KLF transcription factor 10)
- CHST1 (carbohydrate sulfotransferase 1)
- LRP1 (LDL receptor related protein 1)
